# mitochondrial complex V (ATP synthase) deficiency nuclear type 2

Organism: Rattus norvegicus
Source: Alliance of Genome Resources disease annotations
Evidence codes: IEA electronic annotation

A mitochondrial complex V (ATP synthase) deficiency that has material basis in mutation in the TMEM70 gene on chromosome 8q21.

Associated genes (1):
- Tmem70 (transmembrane protein 70): implicated via orthology, IEA based on TMEM70 (Hsa)

Identifier: DOID:0060331
Synonyms: MC5DN2; mitochondrial complex V (ATP synthase) deficiency, TMEM70 type; neonatal mitochondrial encephalocardiomyopathy due to ATP synthase deficiency; nuclearly-encoded mitochondrial complex V (ATP synthase) deficiency 2
Parent terms: is a mitochondrial complex V (ATP synthase) deficiency; is a mitochondrial encephalomyopathy
